Disease: GM1 gangliosidosis type 3
Species: Homo sapiens
Database: Rat Genome Database disease ontology annotations
Description: A GM1 gangliosidosis that is characterized by neurodegeneration and mild skeletal changes and with age at onset ranges from 3 to 30 years.
Identifier: DOID:0080489
Synonyms: adult GM1 gangliosidosis; adult-onset GM1 gangliosidosis; Gangliosidosis, Generalized GM1, Adult Type; Gangliosidosis, Generalized GM1, Chronic Type; Gangliosidosis, Generalized GM1, Type 3; Gangliosidosis, Generalized GM1, Type III
Parent terms: is a GM1 gangliosidosis
Evidence codes: IAGP association of genotype and phenotype

Genes annotated directly (1):
- GLB1 (galactosidase beta 1): IAGP from OMIM; IAGP from ClinVar PMID:10737981; IAGP from ClinVar PMID:10744681; 8 more
